endometrial hyperplasia
Homo sapiens, Alliance of Genome Resources disease annotations

An uterine benign neoplasm that is characterized by excessive proliferation of the cells of the endometrium.

Identifier: DOID:0080365
Synonyms: endometrial hyperplasias
Parent terms: is a uterine benign neoplasm; is a endometrial disease
Evidence codes: IAGP association of genotype and phenotype; IEP expression pattern

Associated genes (11):
- CDC25C (cell division cycle 25C): marker, IEP PMID:12931023
- JUP (junction plakoglobin): marker, IEP PMID:12635138
- SKP2 (S-phase kinase associated protein 2): marker, IEP PMID:16080017
- CDC25B (cell division cycle 25B): marker, IEP PMID:14559803
- H19 (H19 imprinted maternally expressed transcript): marker, IEP PMID:15228427
- PTK2 (protein tyrosine kinase 2): marker, IEP PMID:15536334
- TFF1 (trefoil factor 1): marker, IEP PMID:9221798
- BIRC5 (baculoviral IAP repeat containing 5): marker, IEP PMID:16803539
- MMP7 (matrix metallopeptidase 7): marker, IEP PMID:17352221
- CA9 (carbonic anhydrase 9): marker, IEP PMID:17452774
- KRAS (KRas proto-oncogene, GTPase): implicated, IAGP PMID:19419940
